Organism: Homo sapiens
Source: Rat Genome Database disease ontology annotations
Evidence codes: EXP inferred from experiment; IAGP association of genotype and phenotype; ISS sequence or structural similarity

Genes annotated directly (9):
- HPS1 (HPS1 biogenesis of lysosomal organelles complex 3 subunit 1): EXP from CTD; IAGP from ClinVar; IAGP from OMIM; 8 more
- RAB27A (RAB27A, member RAS oncogene family): ISS from MouseDO
- AP3D1 (adaptor related protein complex 3 subunit delta 1): ISS from MouseDO
- HPS5 (HPS5 biogenesis of lysosomal organelles complex 2 subunit 2): IAGP from ClinVar PMID:25741868
- HPS6 (HPS6 biogenesis of lysosomal organelles complex 2 subunit 3): IAGP from ClinVar PMID:12548288
- HPS3 (HPS3 biogenesis of lysosomal organelles complex 2 subunit 1): IAGP from ClinVar PMID:24033266; IAGP from ClinVar PMID:25741868; IAGP from ClinVar PMID:28492532
- BLOC1S6 (biogenesis of lysosomal organelles complex 1 subunit 6): IAGP from ClinVar PMID:25741868
- AP3B1 (adaptor related protein complex 3 subunit beta 1): IAGP from ClinVar PMID:25741868
- ETV6 (ETS variant transcription factor 6): IAGP from ClinVar PMID:25741868

Disease: Hermansky-Pudlak syndrome 1
A Hermansky-Pudlak syndrome that has material basis in homozygous or compound heterozygous mutation in the HPS1 gene on chromosome 10q24.
Identifier: DOID:0060539
Synonyms: albinism with hemorrhagic diathesis and pigmented reticuloendothelial cells; delta storage pool disease; HPS1; HPS1-RELATED CONDITION
Parent terms: is a Hermansky-Pudlak syndrome; is a Albinism
